microRNA set: Fzd5
Species: Mus musculus
Database: miEAA, miRTarBase mature

microRNAs (8):
- mmu-miR-188-3p
- mmu-miR-344d-3p
- mmu-miR-344e-3p
- mmu-miR-369-3p
- mmu-miR-374b-5p
- mmu-miR-410-3p
- mmu-miR-669f-3p
- mmu-miR-673-5p
